Gene set: SLC22A23
Species: Homo sapiens
Database: Enrichr library BioPlex 2017
Set type: proteins that physically interact with the named protein or belong to its complex
Resource: http://bioplex.hms.harvard.edu/

Genes (10):
- ATP6V0D1 (ATPase H+ transporting V0 subunit d1)
- BMP4 (bone morphogenetic protein 4)
- CLEC2D (C-type lectin domain family 2 member D)
- DLK2 (delta like non-canonical Notch ligand 2)
- DSCC1 (DNA replication and sister chromatid cohesion 1)
- KPRP (keratinocyte proline rich protein)
- LGALS8 (galectin 8)
- PAXBP1 (PAX3 and PAX7 binding protein 1)
- SIRT2 (sirtuin 2)
- TAX1BP1 (Tax1 binding protein 1)
